microRNA set: spinal cord motor neuron differentiation
Species: Homo sapiens
Database: miEAA, miRPathDB GO Biological process mature

microRNAs (5):
hsa-miR-140-5p hsa-miR-128-2-5p hsa-miR-6740-5p hsa-miR-128-1-5p hsa-miR-31-5p
